Organism: Homo sapiens
Source: Gene Ontology annotations
Aspect: biological process
Further genes annotated only to more specific terms: 471
Evidence codes: IEA electronic annotation

Genes annotated directly: involved in, IEA (5):
ARPC2, AVIL, EVL, PLEK, VIL1

GO term: positive regulation of cellular component biogenesis
Any process that activates or increases the frequency, rate or extent of cellular component biogenesis, a process that results in the biosynthesis of constituent macromolecules, assembly, and arrangement of constituent parts of a cellular component.
Identifier: GO:0044089
Parent terms: is a regulation of cellular component biogenesis; is a positive regulation of cellular process
Regulates: positively regulates cellular component biogenesis
Child terms with annotated genes: positive regulation of protein-containing complex assembly (190); positive regulation of heterochromatin formation (2); positive regulation of actin filament bundle assembly (62); positive regulation of ribosome biogenesis (1); positive regulation of inclusion body assembly (4); positive regulation of plasma membrane bounded cell projection assembly (114); positive regulation of hyaluranon cable assembly (3); positive regulation of extracellular matrix assembly (10); positive regulation of cell junction assembly (86); positive regulation of organelle assembly (82); positive regulation of exosomal secretion (15); positive regulation of t-circle formation (3); positive regulation of synaptonemal complex assembly (1); positive regulation of dense core granule biogenesis (2)
